Rpd3S complex
Aspergillus nidulans FGSC A4, Gene Ontology annotations

A eukaryotically conserved histone deacetylase complex which deacetylates histones across gene coding regions. Composed of a catalytic histone deacetylase subunit, a chromodomain protein, a SIN3 family co-repressor, and a WD repeat protein (Clr6p, Alp13p, Pst2p, and Prw1p respectively in Schizosaccharomyces; Rpd3p, Sin3p, Ume1p, Rco1p and Eaf3 in Saccharomyces; homologs thereof in other species).

Identifier: GO:0032221
Synonyms: Clr6 histone deacetylase complex II; Clr6 histone deacetylase complex II'; Clr6-CII complex; Clr6S complex; Rpd3C(S); Rpd3S
Parent terms: is a Sin3-type complex
Aspect: cellular component
Evidence codes: IBA biological aspect of ancestor; IEA electronic annotation

Genes annotated directly (3):
- ANIA_07300 (protein cphB): part of, IBA
- rpdA (histone deacetylase RPD3): part of, IEA
- eaf3: part of, IBA
